Cell type: T helper 2(Th2) cell, Pancreatic duct
Species: Homo sapiens
Database: CellMarker 2.0
Cell Ontology: CL:0000546
Papers: Fungal mycobiome drives IL-33 secretion and type 2 immunity in pancreatic cancer. Cancer cell 2022 (PMID 35120601)
Tissue: Pancreatic duct
Condition: normal

Marker genes (4):
- CD3: experiment (PMID 35120601)
- CD4 (CD4 molecule): experiment (PMID 35120601)
- GATA3 (GATA binding protein 3): experiment (PMID 35120601)
- PTPRC (protein tyrosine phosphatase receptor type C): reported as CD45; experiment (PMID 35120601)
